Organism: Homo sapiens
Source: miEAA, GO Annotations indirect mature

microRNAs (8):
hsa-miR-106b-5p, hsa-miR-17-5p, hsa-miR-20a-5p, hsa-miR-20b-5p, hsa-miR-221-3p, hsa-miR-33a-5p, hsa-miR-519d-3p, hsa-miR-93-5p

microRNA set: carnitine O-octanoyltransferase activity (GO:0008458)
